# GO0000236 mitotic prometaphase

Organism: Homo sapiens
Source: miEAA, miRWalk GO mature

microRNAs (121):
hsa-let-7a-5p hsa-let-7b-5p hsa-let-7d-5p hsa-let-7e hsa-let-7e-5p hsa-let-7g-5p hsa-miR-1-3p hsa-miR-100-5p hsa-miR-101-3p hsa-miR-103a-3p hsa-miR-106b-3p hsa-miR-106b-5p hsa-miR-10a-5p hsa-miR-10b-5p hsa-miR-122-5p hsa-miR-1226-3p hsa-miR-1236-3p hsa-miR-124-3p hsa-miR-125a-5p hsa-miR-125b-5p hsa-miR-1260b hsa-miR-128-3p hsa-miR-1301-3p hsa-miR-130b-3p hsa-miR-132-3p
hsa-miR-142-3p hsa-miR-146b-5p hsa-miR-148a-3p hsa-miR-148b-3p hsa-miR-149-5p hsa-miR-151a-3p hsa-miR-155-5p hsa-miR-15b-5p hsa-miR-16-5p hsa-miR-17-3p hsa-miR-181a-5p hsa-miR-181b-5p hsa-miR-182-5p hsa-miR-183-5p hsa-miR-185-5p hsa-miR-186-5p hsa-miR-188-5p hsa-miR-18a-3p hsa-miR-18a-5p hsa-miR-191-5p hsa-miR-192-5p hsa-miR-193b-3p hsa-miR-196a-5p hsa-miR-196b-5p hsa-miR-19b-3p
hsa-miR-203a-3p hsa-miR-204-5p hsa-miR-20a-5p hsa-miR-21-5p hsa-miR-210-3p hsa-miR-212-3p hsa-miR-215-5p hsa-miR-218-5p hsa-miR-22-3p hsa-miR-221-3p hsa-miR-222-3p hsa-miR-23b-3p hsa-miR-24-3p hsa-miR-25-3p hsa-miR-26a-5p hsa-miR-26b-5p hsa-miR-296-3p hsa-miR-30a-3p hsa-miR-30a-5p hsa-miR-30b-5p hsa-miR-30c-5p hsa-mir-31 hsa-miR-31-5p hsa-miR-3131 hsa-miR-3196
hsa-miR-32-5p hsa-miR-320a-3p hsa-miR-324-5p hsa-miR-328-3p hsa-miR-331-3p hsa-miR-335-5p hsa-miR-339-5p hsa-miR-340-5p hsa-miR-34a-5p hsa-miR-361-5p hsa-miR-373-3p hsa-miR-375-3p hsa-miR-378a-3p hsa-miR-421 hsa-miR-423-3p hsa-miR-423-5p hsa-miR-425-5p hsa-miR-450a-1-3p hsa-miR-455-3p hsa-miR-483-3p hsa-miR-484 hsa-miR-502-3p hsa-miR-505-3p hsa-miR-542-3p hsa-miR-615-3p
hsa-miR-636 hsa-miR-652-3p hsa-miR-7-5p hsa-miR-708-5p hsa-miR-744-3p hsa-miR-744-5p hsa-miR-769-5p hsa-miR-874-3p hsa-miR-877-5p hsa-miR-9-5p hsa-miR-92a-1-5p hsa-miR-92a-3p hsa-miR-92b-3p hsa-miR-92b-5p hsa-miR-93-3p hsa-miR-93-5p hsa-miR-940 hsa-miR-941 hsa-miR-96-5p hsa-miR-98-5p hsa-miR-99a-5p
